GO term: cis-regulatory region sequence-specific DNA binding
Species: Danio rerio
Database: Gene Ontology annotations
Description: Binding to a specific upstream regulatory DNA sequence (transcription factor recognition sequence or binding site, located in cis relative to the transcription start site (i.e., on the same strand of DNA) of a gene transcribed by some RNA polymerase. Cis-regulatory sites are often referred to as a sequence motifs, enhancers, or silencers.
Identifier: GO:0000987
Parent terms: is a transcription cis-regulatory region binding
Child terms with annotated genes: RNA polymerase II cis-regulatory region sequence-specific DNA binding (535); RNA polymerase III cis-regulatory region sequence-specific DNA binding (5)
Aspect: molecular function
Further genes annotated only to more specific terms: 536
Evidence codes: IBA biological aspect of ancestor; IDA direct assay; IEA electronic annotation; ISS sequence or structural similarity

Genes annotated directly (4):
- yy1b (YY1 transcription factor b): enables, IEA
- foxn4 (forkhead box N4): enables, ISS; IBA
- srfa (serum response factor a): enables, IEA
- klf6a (KLF transcription factor 6a): enables, IDA PMID:20123021

Genes annotated directly: enables, IBA (9):
isl2b, si:ch73-61d6.3, foxn3, isl1a, jmjd8, ches1, ell2, isl2a, foxn2b
